methanthelinium
Homo sapiens, DrugCentral

Targets (5):
- CHRM1 (cholinergic receptor muscarinic 1): antagonist; mechanism of action; gpcr
- CHRM2 (cholinergic receptor muscarinic 2): antagonist; mechanism of action; gpcr
- CHRM3 (cholinergic receptor muscarinic 3): antagonist; mechanism of action; gpcr
- CHRM4 (cholinergic receptor muscarinic 4): antagonist; mechanism of action; gpcr
- CHRM5 (cholinergic receptor muscarinic 5): antagonist; mechanism of action; gpcr
